Organism: Homo sapiens
Source: Harmonizome dataset GO Molecular Function Annotations 2025
Set type: molecular function
Association: gene-molecular function associations from curated gene annotations
Measurement: association by literature curation

Genes (16):
ARF4, CCL3, PDGFRB, PDGFRA, STX4, SRC, APOC2, HRAS, CCL8, CCL5, BTK, LCK, PDPK1, ARHGAP6, FYN, AKR1B10

Set: phospholipase activator activity
Increases the activity of a phospholipase, an enzyme that catalyzes of the hydrolysis of a glycerophospholipid. (Gene Ontology, GO_0016004)
Link: http://amigo.geneontology.org/amigo/term/GO:0016004
